response to atp
Homo sapiens, Harmonizome dataset GO Biological Process Annotations 2015

Any process that results in a change in state or activity of a cell or an organism (in terms of movement, secretion, enzyme production, gene expression, etc.) as a result of an ATP (adenosine 5'-triphosphate) stimulus. (Gene Ontology, GO_0033198)

Link: http://amigo.geneontology.org/amigo/term/GO:0033198
Set type: biological process

Genes (24):
TRPV1, RYR3, PKLR, P2RY11, P2RX4, PTEN, IL1B, PTGS2, PDXP, HSP90B1, TRPC3, CCL2, SOD1, P2RX7, SPHK1, P2RX1, KCNJ11, SSH1, SELL, CASP1, P2RX2, PANX1, DGKQ, P2RX3
